Organism: Homo sapiens
Source: Enrichr library ENCODE TF ChIP-seq 2015
Set type: target genes near binding peaks of a transcription factor in ChIP experiments
Resource: http://genome.ucsc.edu/ENCODE/downloads.html

Genes (2000):
AAAS, AARSD1, ABCB7, ABCC10, ABCC5, ABHD10, ABHD13, ABHD8, ABLIM3, ABR, ABRAXAS2, ABTB2, ACAD10, ACADSB, ACAP2, ACBD3, ACBD7, ACIN1, ACKR3, ACLY, ACOT7, ACOX1, ACP2, ACP6, ACSF3,
ACSL3, ACTA1, ACTL6B, ACTL8, ACTR10, ACTR2, ACTR5, ACTR6, ADAMTS19, ADGRV1, ADIPOR2, ADPGK, ADPRM, ADPRS, ADRA2A, ADRB2, ADSS2, AFG2A, AGO3, AHCY, AIF1L, AIMP2, AK4, AKAIN1, AKAP17A,
AKAP9, AKR1A1, ALDH2, ALG2, ALG6, ALKBH4, ALKBH8, AMDHD2, AMN1, AMZ2, ANAPC1, ANAPC11, ANAPC2, ANGEL1, ANKFY1, ANKRD11, ANKRD13C, ANKRD40, ANKZF1, ANLN, ANO3, ANTKMT, ANXA5, AP1G1, AP1S2,
AP3B2, AP5S1, APBB1IP, APCDD1, APEX1, API5, APIP, APMAP, APOE, APPL2, AREL1, ARF4, ARFGAP3, ARFIP1, ARFIP2, ARFRP1, ARG2, ARHGAP12, ARHGAP44, ARHGEF1, ARHGEF26-AS1, ARL16, ARL8B, ARMC3, ARMC6,
ARMCX2, ARMH4, ARSK, ARV1, AS3MT, ASAH2B, ASAP1, ASB1, ASNSD1, ASTE1, ASTL, ATCAY, ATE1, ATF6, ATF7IP2, ATG14, ATG16L1, ATG4B, ATL3, ATN1, ATOX1, ATP1A1-AS1, ATP1A3, ATP2A2, ATP2B4,
ATP5F1B, ATP5F1D, ATP5IF1, ATP5MJ, ATP6AP1, ATP6V0B, ATP6V0E1, ATP6V1B2, ATP6V1D, ATP6V1G1, ATRNL1, ATXN2, AURKB, AZIN2, B2M, B3GALNT1, B3GALT4, BABAM1, BACC1, BACH2, BAIAP2, BAP1, BASP1, BATF2, BBS4,
BBS5, BBX, BCAM, BCAR3, BCAS4, BCCIP, BCL2L2, BCL2L2-PABPN1, BCRP2, BCS1L, BDH2, BET1, BET1L, BEX4, BFAR, BIRC5, BIVM, BLTP2, BLTP3B, BMS1P4, BNIP1, BNIP3L, BOK, BORCS5, BPGM,
BRD3, BRD3OS, BRD9, BRF2, BRIP1, BRK1, BRMS1L, BRWD1, BTBD10, BTBD17, BTF3, BTG2, BUB3, C10orf53, C10orf88, C11orf52, C11orf71, C12orf43, C12orf56, C12orf60, C17orf100, C17orf75, C19orf47, C1GALT1, C1orf116,
C1orf159, C1orf56, C1QL2, C1RL, C1S, C21orf91, C3orf52, C5orf15, C5orf22, C6orf147, C6orf52, C6orf89, C8orf82, C9orf40, C9orf78, CABCOCO1, CADPS, CALB1, CALB2, CALHM5, CALM1, CALM2, CALR3, CAMK1G, CAMSAP1,
CAND1, CAP2, CAPRIN1, CARNMT1, CASP2, CASP3, CAVIN1, CBLC, CBR4, CBX4, CBX8, CC2D2B, CCAR2, CCBE1, CCDC102A, CCDC126, CCDC134, CCDC152, CCDC25, CCDC32, CCDC34, CCDC40, CCDC51, CCDC57, CCDC7,
CCSER1, CCSER2, CCT6B, CCZ1B, CD164, CD44, CD46, CDADC1, CDC20B, CDC27, CDC42EP3, CDC6, CDCA5, CDCP1, CDH10, CDH2, CDIN1, CDK20, CDK5RAP3, CDK7, CDKN1A, CDKN1C, CDKN2C, CDS2, CDT1,
CEBPA, CENPO, CENPW, CEP135, CEP192, CEP290, CEP295, CEP76, CEP78, CEP97, CERT1, CES2, CES3, CFAP161, CFAP251, CFAP263, CFAP43, CFAP57, CFAP68, CFAP69, CFAP70, CFAP74, CFAP95, CGGBP1, CGRRF1,
CHAC2, CHCHD7, CHD2, CHD4, CHD8, CHD9, CHEK2, CHERP, CHMP5, CHPF2, CHRAC1, CHST8, CHTF8, CIAO2B, CIRSR, CITED4, CKAP5, CKLF, CKLF-CMTM1, CKMT2, CLCN4, CLCN6, CLCN7, CLDN1, CLDN3,
CLEC11A, CLGN, CLINT1, CLSPN, CLTA, CMSS1, CMTR1, CNBP, CNOT11, CNOT9, CNST, CNTD1, COA4, COA6, COBLL1, COG7, COIL, COL13A1, COL1A1, COL2A1, COLCA1, COLGALT2, COMMD4, COMMD7, COMMD8,
COMMD9, COPS3, COPS7A, COQ4, COQ5, CORO1C, COX11, COX16, COX18, COX6A1, CPAP, CPLANE1, CPOX, CR2, CRACR2A, CRB3, CRBN, CRCP, CREB1, CRISPLD2, CRLS1, CSF1, CSNK1G1, CSNK2A1, CSPP1,
CSRNP1, CSRNP2, CSTF2, CSTPP1, CTBP1-DT, CTCF, CTDSP2, CTNNBL1, CTSC, CTU2, CUEDC2, CUTA, CWC15, CWF19L1, CWF19L2, CXCL5, CYBRD1, CYC1, CYP2U1, DAB1, DAD1, DAP, DCAF1, DCAF15, DCLRE1B,
DCP1B, DCP2, DCPH1, DCTN2, DCTN6, DCUN1D5, DDA1, DDI2, DDIAS, DDOST, DDX10, DDX19A, DDX20, DDX24, DDX47, DELE1, DENND4B, DENND6B, DENR, DEPDC4, DEPDC5, DEPP1, DGUOK, DHDH, DHFR,
DHRS1, DHX32, DHX33, DHX36, DIAPH3, DIP2B, DKC1, DLEU1, DLX3, DMAC1, DMAC2L, DMWD, DNAAF8, DNAJB2, DNAJB6, DNAJC11, DNAJC2, DNAJC24, DNAJC27-AS1, DNAJC30, DNAJC8, DNM1, DNMT3A, DOC2GP, DOCK1,
DOLK, DOLPP1, DONSON, DPEP3, DPH3, DPH6, DPP3, DPP4, DQX1, DRAM2, DRAP1, DRC2, DRC3, DRD1, DRG2, DSCC1, DSN1, DTNA, DTX3L, DUS4L, DUSP11, DVL2, DXO, DYDC1, DYDC2,
DYNC1H1, DYNC1I1, DYNC1LI2, DYNC2H1, DYNC2I1, DYNLT3, DYNLT5, DZIP3, E2F1, E2F3, E2F4, E2F8, EARS2, ECE2, ECH1, ECHDC1, ECT2L, EDC3, EDC4, EEF1AKMT2, EEF1E1, EEF1E1-BLOC1S5, EEF2, EID2, EID2B,
EID3, EIF2AK2, EIF2B1, EIF2B3, EIF2S2, EIF3D, EIF3E, EIF3H, EIF3I, EIF4A1, EIF4G1, EIF6, EIPR1, ELAC2, ELOVL3, ELOVL7, EMC3, EMG1, EML1, ENDOD1, ENDOV, ENPP2, ENPP4, ENTPD6, ENTR1,
ENTREP3, ENY2, EP400, EPG5, EPHA4, EPHX1, EPN1, ERAL1, ERBB2, ERCC6, ERG28, ERMP1, ERRFI1, ESCO2, ESYT3, ETAA1, ETFA, ETS1, EXD3, EXOC3-AS1, EXOC5, EXOSC3, EXOSC4, EXOSC6, EXOSC7,
EXOSC9, EXTL2, EYA3, FAAP24, FAHD2A, FAIM, FAM114A2, FAM13A, FAM151B, FAM161B, FAM162A, FAM168B, FAM184B, FAM20B, FAM218A, FAM219A, FAM222B, FAM227B, FAM3C, FAM43A, FAM50B, FAM66B, FAN1, FANCB, FARSA,
FARSB, FASTKD1, FASTKD5, FAU, FBP1, FBXO22, FBXO27, FBXO32, FBXO38, FBXO4, FBXW11, FBXW2, FBXW5, FBXW8, FCHO2, FDX2, FERMT2, FGF9, FGFBP3, FHIT, FHOD1, FIGNL1, FIP1L1, FIS1, FITM2,
FKBP4, FKTN, FLJ40852, FLJ43390, FLYWCH1, FOSB, FOSL2, FOXA3, FOXL2NB, FOXO1, FRS2, FSCN1, FTL, FZD3, G2E3, G3BP2, GAA, GABRG1, GADD45B, GADD45G, GADD45GIP1, GAK, GAL, GATAD1, GATC,
GATD3, GBA2, GBF1, GCC1, GCC2, GDAP1, GEM, GEMIN5, GET3, GFM2, GID4, GIN1, GINM1, GINS1, GINS2, GINS4, GJC1, GJC3, GLI4, GLMP, GLS, GLYATL1, GMPPA, GNA12, GNAI2,
GNAL, GNAO1-AS1, GNAS-AS1, GNB1L, GNPDA2, GNPTG, GNS, GORASP1, GOSR1, GPALPP1, GPAM, GPATCH4, GPBP1, GPHA2, GPR137, GPR160, GPR19, GPR37L1, GPR63, GPRASP3, GPRIN2, GPSM2, GPX3, GPX4, GRAMD1C,
GRHL2, GRIPAP1, GRK6, GSR, GSS, GSTCD, GSTM1, GSTZ1, GTF2E2, GTF2F2, GTF2H3, GTSE1-DT, GUSBP1, H1-1, H1-10, H1-10-AS1, H1-4, H2AC25, H2AC7, H2AJ, H2AX, H2BC9, H3-3B, H3C1, H3C13,
H3C4, H3C7, H4C16, H4C2, HAAO, HACD4, HACE1, HAGH, HAP1, HAS3, HAUS2, HAUS3, HAUS5, HBEGF, HCG25, HDHD2, HEATR5A, HEBP2, HEMK1, HERC5, HES1, HES2, HES3, HES6, HEXA-AS1,
HIBADH, HIF1A, HIF1AN, HIKESHI, HINFP, HM13, HMGA1, HMGA2, HMGN3, HMGXB3, HMOX1, HNRNPA1L2, HNRNPA3, HNRNPC, HNRNPH1, HNRNPUL1, HOXD11, HPD, HPS1, HPS6, HSBP1, HSD17B11, HSP90AA1, HSPA13, HSPA4L,
HSPB1, HSPB8, HTT, HYAL2, HYDIN, IARS1, IBTK, ICMT, IER2, IER3, IER3IP1, IER5L, IFNGR1, IFT56, IFTAP, IGFBP3, IGFBP5, IGFBPL1, IGHMBP2, IKZF3, IL12A, IL17RB, IL6R, INAVA, INIP,
INTS10, INTS12, INTS14, INTS6L, INTS8, IPO7, IPO9, IQCB1, IQCH, IRAG1-AS1, IRAK2, IRAK3, IRF1, IRF2BP1, IRF3, IRF6, IRX2, ISCU, ISM1, JMJD1C, JRK, JRKL, JTB, JUNB, KANSL3,
KAT6B, KAT7, KAT8, KATNIP, KCND2, KCNMB4, KCNQ1OT1, KCTD14, KCTD18, KCTD2, KCTD8, KCTD9, KDELR2, KDM5B, KHDRBS2, KIAA0408, KIAA1191, KICS2, KIF11, KIF18A, KIF21A, KIF22, KIF7, KIF9-AS1, KLF10,
KLF12, KLF6, KLHDC3, KLHL11, KLHL21, KLHL23, KLHL26, KLHL4, KLHL7, KNOP1, KRABD3, KRAS, KRR1, KRT10-AS1, KRT8, KTI12, L3MBTL2, LAMP1, LAMTOR5, LARP1, LBH, LCN10, LDHA, LDHC, LDLR,
LEMD3, LEO1, LETM1, LHX1, LINC00052, LINC00954, LINC01547, LINC01816, LMAN2, LMNA, LMO4, LOC100128164, LOC100128292, LOC100128822, LOC100130581, LOC100130691, LOC100130987, LOC100131067, LOC100131564, LOC100132356, LOC100133315, LOC100268168, LOC100272217, LOC100287765, LOC100288428,
LOC100288748, LOC100288842, LOC100289341, LOC100289361, LOC100289495, LOC100294362, LOC100505549, LOC100505676, LOC100505738, LOC100505894, LOC100506207, LOC100506343, LOC100506428, LOC100506714, LOC100506804, LOC100507246, LOC100507266, LOC100507466, LOC100507634, LOC100630918, LOC145663, LOC147646, LOC148189, LOC148709, LOC153469,
LOC170425, LOC253039, LOC283050, LOC283335, LOC283481, LOC284023, LOC284385, LOC284798, LOC374443, LOC401397, LOC728024, LOC728084, LOC728613, LOC728739, LOC728752, LOC729668, LOC729852, LOC92249, LOH12CR2, LPAR4, LPGAT1, LRATD1, LRCH3, LRRC28, LRRC34,
LRRC3B, LRRC40, LRRC57, LRRC59, LRRC73, LRRTM3, LRRTM4, LRSAM1, LSM10, LSM14B, LSM3, LSM7, LTO1, LYPLAL1, LYRM9, LZTS3, MACIR, MAD2L1, MADD, MAK, MAML1, MAP2K4, MAP2K6, MAP3K11, MAP3K13,
MAP3K15, MAP3K7, MAP4, MAP7, MAP9, MAPK14, MAPK8IP1, MARCHF6, MARCHF8, MARCKSL1, MARK2P9, MARS2, MARVELD1, MARVELD3, MAST2, MBD2, MBNL2, MBTPS1, MCCC2, MCM8, MCPH1, MCTS1, MCTS2, MCUB, MDH2,
MED10, MED15, MED18, MED23, MED27, MED4, MESD, METAP2, METTL15, METTL2A, METTL2B, METTL3, MFAP3, MFSD2A, MGA, MGC72080, MIAT, MICOS13, MIDEAS, MIGA1, MIIP, MINDY3, MIR1181, MIR124-3, MIR1281,
MIR130A, MIR130B, MIR1322, MIR1538, MIR1539, MIR1915HG, MIR197, MIR22, MIR3615, MIR3917, MIR3928, MIR3945, MIR4442, MIR4453HG, MIR4522, MIR4530, MIR632, MIR638, MIR7-3HG, MIR718, MISO1, MIX23, MKRN2, MLXIP, MLYCD,
MMP17, MNAT1, MNMIP1, MNS1, MNT, MOB3B, MON2, MORC3, MORN2, MPV17, MPV17L, MRFAP1, MRM1, MRM2, MRPL18, MRPL22, MRPL32, MRPL33, MRPL37, MRPL38, MRPL39, MRPL40, MRPL45P2, MRPL52, MRPS12,
MRPS16, MRPS17, MRPS2, MRPS22, MRPS24, MRPS25, MRPS33, MRS2, MSANTD3, MSANTD4, MSH6, MSL3B, MSX2, MTARC2, MTHFD1L, MTHFR, MTHFSD, MTIF2, MTIF3, MTMR7, MTRES1, MTRF1, MXI1, MYADM, MYB,
MYBL1, MYLIP, MYO5C, NAA20, NAA38, NABP2, NAGA, NANS, NAPA, NARS2, NAT9, NBAS, NBR2, NCAM2, NCEH1, NCOA3, NCSTN, NDC80, NDN, NDUFA1, NDUFAF1, NDUFAF6, NDUFB6, NDUFB7, NEAT1,
NECAP1, NEFM, NEK10, NEK4, NEK9, NEUROG1, NFASC, NFIA, NFKBIA, NHERF1, NHLRC1, NHLRC2, NHSL1, NID1, NID2, NIP7, NIPA1, NIT1, NKAIN1, NLRX1, NMD3, NME1, NME1-NME2, NMNAT1, NMT1,
NOAZFP, NOLC1, NOP2, NOP53, NOP58, NOPCHAP1, NPHP1, NPLOC4, NPM1, NPM3, NPPC, NPRL2, NPRL3, NPTX2, NPY1R, NPY4R, NR2C2AP, NRBF2, NRCAM, NRN1L, NSL1, NSMCE2, NSMCE3, NT5C, NT5DC3,
NTF3, NUAK1, NUDC, NUDCD3, NUDT13, NUDT17, NUDT21, NUDT4B, NUP107, NUP188, NUP210L, NUP85, NXPH2, OAZ1, OAZ2, OCRL, OGDHL, OIP5-AS1, OPA3, OPN3, ORC1, ORC5, ORC6, OSBPL3, OSBPL6,
OSGEP, OSTF1, OTUD3, OTUD6B, OTX2, OVCA2, OXR1, OXSR1, P4HA1, PABPC4, PACC1, PAFAH1B3, PAK2, PARD6B, PARP14, PATJ, PAXBP1, PBDC1, PCDH10, PCDH15, PCDH19, PCDH7, PCDHAC1, PCDHB1, PCDHB5,
PCID2, PCLO, PCMTD1, PCNP, PCNX4, PCP4, PCSK5, PDE3B, PDIA3, PDIA5, PDS5A, PDSS2, PDXK, PDZD8, PEAK1, PEBP1, PEPD, PEX10, PEX12, PEX26, PEX3, PEX5L, PFAS, PFDN2, PFDN4,
PFKFB2, PGBD4, PGD, PGM2L1, PHC3, PHF6, PHKG2, PHLDA3, PI4K2A, PI4KA, PI4KB, PICK1, PIERCE1, PIGL, PIGU, PIK3R5, PIP4K2C, PIP5K1A, PJA1, PKIB, PKN3, PLAGL1, PLBD2, PLEKHG6, PLEKHM3,
PLGRKT, PLIN2, PLIN5, PLOD1, PLPBP, PLXNB2, PMPCA, PMVK, PNO1, POFUT1, POFUT2, POGLUT2, POLA2, POLD3, POLDIP3, POLE2, POLE4, POLH, POLL, POLQ, POLR1C, POLR1H, POLR2B, POLR2C, POLR2J,
POLR2K, POLR3D, POMT2, PON2, POP5, POU2F3, POU4F1, PPCDC, PPCS, PPIB, PPID, PPM1G, PPME1, PPP1R15A, PPP1R15B, PPP1R36, PPP1R3C, PPP2R3C, PPP2R5A, PPP4R1, PPWD1, PRAME, PRDM1, PRDX6, PRICKLE2,
PRKAB2, PRKX, PRMT9, PROM1, PROSER3, PRPF39, PRPF4, PRPF6, PRPS1, PRR16, PRRG4, PRSS22, PRSS30P, PSMA6, PSMB7, PSMB8, PSMC1, PSMC3IP, PSMC6, PSMD12, PSMD13, PSMD3, PSMD4, PSPC1, PSPH,
PTCD1, PTER, PTH2R, PTOV1, PTPDC1, PTTG1, PTX3, PUS1, PUS3, PVT1, PYCR2, PYGO1, QARS, QRSL1, QTRT2, R3HCC1L, RAB11A, RAB11B, RAB13, RAB17, RAB19, RAB21, RAB34, RAB35, RAB38,
RAB3B, RAB3GAP2, RABGAP1, RABGGTB, RABL3, RAC1, RACGAP1, RAD51D, RAD52, RAF1, RALGAPA1, RARS1, RASA2, RASA3, RASGEF1B, RASGRF1, RASGRF2, RASL11B, RASSF5, RB1CC1, RBBP9, RBL2, RBM28, RBM33, RBM45,
RBM8A, RBP1, RBPJ, RCE1, RCHY1, RCOR1, RDM1, REEP5, RELT, RERG, RETREG2, REXO2, RFC2, RFT1, RGMB, RGP1, RGS16, RHEBL1, RHOB, RHOC, RILP, RIOK1, RIOX1, RLN2, RMND5A,
RMRP, RNASEH2A, RND1, RND3, RNF113A, RNF123, RNF126, RNF139, RNF141, RNF144B, RNF149, RNF212, RNF216, RNF216P1, RNF25, RNF7, RNF8, RNU11, ROPN1L, RP9, RPA2, RPAP3, RPF2, RPGR, RPL10A,
RPL24, RPL37, RPL38, RPL7L1, RPL9, RPLP0, RPS10, RPS10-NUDT3, RPS14, RPS15, RPS16, RPS19, RPS20, RPS21, RPS23, RPS26, RPS27, RPS7, RPSA2, RPTOR, RPUSD3, RRP1B, RSAD1, RSPH1, RSPH14,
RTF2, RTKN2, RTL6, RTL8A, RTP1, RUFY4, RUNDC1, RWDD2B, S1PR3, SACK1B, SACK1D, SAFB, SAMHD1, SAP18, SAP30BP, SAPCD2, SARS1, SC5D, SCAMP5, SCAND2P, SCAND3, SCFD2, SCO1, SCRN2, SCRN3,
SDAD1, SDC4, SDCBP, SDHA, SDHAF4, SEC13, SEC16A, SEC22B, SEC24A, SELENBP1, SELENOK, SELENOT, SELENOW, SEMA7A, SEPHS2, SERAC1, SERINC3, SERP1, SERTAD1, SETX, SF1, SF3B1, SF3B5, SFMBT1, SFRP1,
SGK3, SGO2, SGPL1, SH2B1, SH3BGR, SH3BGRL3, SH3GLB1, SHF, SHKBP1, SIK1, SIRT6, SKAP2, SKP1, SLC12A4, SLC25A10, SLC25A11, SLC25A3, SLC25A33, SLC25A44, SLC25A5, SLC25A51, SLC26A2, SLC27A4, SLC2A3, SLC33A1,
SLC35B4, SLC35D1, SLC35D4, SLC35E3, SLC35F3, SLC35F6, SLC35G2, SLC36A1, SLC37A3, SLC37A4, SLC38A10, SLC38A7, SLC39A1, SLC66A1, SLC7A3, SLC7A5P1, SLC8B1, SLC9A2, SLC9A3-OT1, SLC9A8, SLFN13, SLIRP, SMAD4, SMAD5, SMAP1,
SMARCD2, SMG8, SMIM8, SMNDC1, SMOC1, SMTN, SNAPC1, SNAPC5, SNHG11, SNHG15, SNHG29, SNHG6, SNHG7, SNIP1, SNORD104, SNORD139, SNRPA1, SNRPB, SNRPB2, SNRPF, SNTB2, SNU13, SNURF, SNX18, SNX3,
SNX9, SOCS3, SOD1, SORD, SOX3, SP2, SPAG16, SPAG5, SPG11, SPICE1, SPIN3, SPIN4, SPMIP4, SPOCK1, SPPL2B, SPRY1, SPRYD4, SPSB2, SPTLC1, SPTLC2, SRBD1, SRFBP1, SRP19, SRPK1, SRRM1,
SRRM3, SRRM4, SRSF11, SRSF9, SS18L2, SSNA1, ST20-MTHFS, ST8SIA3, STAM, STARD3NL, STAT1, STAT5B, STC1, STEAP1, STEAP2, STEAP4, STEEP1, STK26, STK36, STMP1, STOX2, STRN, STX6, STXBP5L, SUCLG2,
SULF1, SUMO3, SURF1, SVIP, SYCE2, SYF2, SYN2, SYN3, SYNCRIP, SYNRG, SYT6, SYTL2, SZRD1, TAB3, TACO1, TAF11, TAF1B, TAF1C, TAF5, TAFA4, TAGLN, TALDO1, TANGO2, TARDBP, TASP1,
TATDN2, TATDN3, TAX1BP3, TBC1D12, TBC1D19, TBC1D8B, TBK1, TCEA1, TCEANC, TCEANC2, TCF15, TCP1, TCTA, TEDC1, TEKTL1, TENT4B, TENT5B, TEP1, TERF2, TERF2IP, TEX22, TEX30, TFAM, TFB1M, TGS1,
THAP1, THAP6, THOC1, THOC2, THSD1P1, TIMM8A, TIMP2, TIPIN, TK1, TLE3, TM7SF2, TM9SF1, TMC7, TMED2, TMED8, TMEM106A, TMEM106C, TMEM116, TMEM139, TMEM141, TMEM147, TMEM167B, TMEM169, TMEM17, TMEM170A,
TMEM18, TMEM184C, TMEM190, TMEM214, TMEM223, TMEM245, TMEM250, TMEM255B, TMEM256, TMEM256-PLSCR3, TMEM41B, TMEM47, TMEM51-AS1, TMEM62, TMEM63C, TMEM79, TMLHE, TMSB10, TMX4, TNFRSF1B, TNFRSF21, TNPO2, TOMM20, TOMM22, TOMM34,
TOMM40L, TOMM7, TOP2B, TOR1A, TOR1B, TOX4, TP53I11, TPK1, TPM1, TPRKB, TPRN, TRAFD1, TRAM1, TRAP1, TRAPPC3, TRAPPC6B, TREX1, TRIB1, TRIL, TRIM11, TRIM13, TRIM14, TRIM45, TRIR, TRMT10C,
TRMT2A, TRMT44, TRMT5, TRNAU1AP, TRNT1, TRO, TRPM7, TSC1, TSEN2, TSFM, TSLIG3C, TSPAN17, TSPYL5, TSTD1, TTC1, TTC27, TTC39B, TTC4, TTC8, TTC9B, TTF1, TTPAL, TUBA1B, TUBA4A, TUBG1,
TUBG2, TUBGCP5, TUSC3, TVP23B, TWF2, TWIST1, TWNK, TXNDC9, TXNL1, TXNRD1, U2AF2, UBA1, UBA2, UBAC2-AS1, UBALD2, UBE2D4, UBE2F, UBE2F-SCLY, UBE2G2, UBE2J1, UBE2L3, UBE2L6, UBE2V1, UBE3D, UBL5,
UBOX5, UBR1, UBXN8, UEVLD, UFM1, UIMC1, ULBP3, UNC5B, UNC79, UNG, UPK1B, UQCC6, UQCRC1, URB2, URM1, USP10, USP16, USP19, USP24, USP3, USP30, USP33, USP39, USP44, UTP20,
UTP25, UTP4, VAC14, VAPB, VASN, VASP, VCAM1, VCAN, VCF1, VCPKMT, VEZF1, VGF, VMA12, VPS11, VPS13D, VPS25, VPS28, VPS33A, VPS33B, VPS37B, VPS37D, VPS39, VPS53, VPS72, VRK1,
VRTN, VTA1, VTI1B, VTRNA2-1, VWCE, WAPL, WASHC2C, WASHC4, WASHC5, WDCP, WDFY1, WDR17, WDR24, WDR3, WDR37, WDR43, WDR53, WDR55, WDR89, WFDC3, WSCD2, XPO5, XPR1, XRCC1, XRCC3,
XYLB, YIPF3, YIPF6, YJU2B, YKT6, YRDC, YTHDC2, YWHAE, ZBBX, ZBED10P, ZBED11, ZBED8, ZBED8L, ZBTB1, ZBTB24, ZBTB26, ZBTB40, ZBTB43, ZBTB48, ZC2HC1A, ZC3H13, ZC3H7B, ZC3H8, ZCCHC9, ZDHHC1,
ZDHHC13, ZDHHC4, ZFP82, ZFR2, ZFYVE1, ZFYVE26, ZFYVE9, ZIC5, ZKSCAN5, ZKSCAN7, ZMAT2, ZMAT4, ZMPSTE24, ZNF107, ZNF121, ZNF14, ZNF141, ZNF143, ZNF148, ZNF169, ZNF182, ZNF197, ZNF20, ZNF211, ZNF224,
ZNF227, ZNF23, ZNF24, ZNF251, ZNF256, ZNF329, ZNF334, ZNF341, ZNF343, ZNF354A, ZNF354B, ZNF362, ZNF367, ZNF397, ZNF419, ZNF425, ZNF429, ZNF474, ZNF485, ZNF486, ZNF491, ZNF518B, ZNF526, ZNF528, ZNF543,
ZNF546, ZNF551, ZNF564, ZNF565, ZNF576, ZNF582, ZNF585B, ZNF587, ZNF593, ZNF594, ZNF610, ZNF611, ZNF620, ZNF622, ZNF624, ZNF628, ZNF671, ZNF674, ZNF682, ZNF689, ZNF69, ZNF701, ZNF702P, ZNF707, ZNF71,
ZNF724, ZNF76, ZNF766, ZNF767P, ZNF77, ZNF771, ZNF772, ZNF778, ZNF784, ZNF791, ZNF823, ZNF826P, ZNF875, ZNF880, ZNF883, ZNF90, ZNHIT2, ZNHIT6, ZNRF2, ZSCAN20, ZSWIM4, ZSWIM5, ZSWIM6, ZUP1, ZWINT

Gene set: GTF2F1 H1-hESC hg19
